Organism: Rattus norvegicus
Source: Alliance of Genome Resources disease annotations
Evidence codes: IEA electronic annotation

Associated genes (6):
- Krt9 (keratin 9): implicated via orthology, IEA based on KRT9 (Hsa)
- Slurp1 (secreted Ly6/Plaur domain containing 1): implicated via orthology, IEA based on SLURP1 (Hsa)
- Gja1 (gap junction protein, alpha 1): implicated via orthology, IEA based on GJA1 (Hsa)
- Tuft1 (tuftelin 1): implicated via orthology, IEA based on Tuft1 (Mmu)
- Jup (junction plakoglobin): implicated via orthology, IEA based on JUP (Hsa)
- Slurp2 (secreted Ly6/Plaur domain containing 2): implicated via orthology, IEA based on Slurp2 (Mmu)

Further genes annotated to more specific terms (22):
- Aagab (alpha- and gamma-adaptin binding protein)
- Aqp5 (aquaporin 5)
- Ctsc (cathepsin C)
- Dsg1 (desmoglein 1)
- Dsp (desmoplakin)
- Gjb2 (gap junction protein, beta 2)
- Kank2 (KN motif and ankyrin repeat domains 2)
- Krt1 (keratin 1)
- Krt14 (keratin 14)
- Krt16 (keratin 16)
- Krt6a (keratin 6A)
- Krt6c (keratin 6c)
- LOC102553726 (keratin, type II cytoskeletal 6A-like)
- LOC120093742 (keratin, type II cytoskeletal 6A-like)
- Ltv1 (LTV1 ribosome biogenesis factor)
- Mbtps2 (membrane-bound transcription factor peptidase, site 2)
- Perp (p53 apoptosis effector related to PMP22)
- Rhbdf2 (rhomboid 5 homolog 2)
- Serpinb7 (serpin family B member 7)
- Snap29 (synaptosome associated protein 29)
- Trpv3 (transient receptor potential cation channel, subfamily V, member 3)
- Wnt10a (Wnt family member 10A)

Disease: palmoplantar keratosis
A keratosis characterized by abnormal thickening of the palms and the soles.
Identifier: DOID:3390
Synonyms: Hyperkeratosis Palmaris et Plantaris; Keratosis Palmaris et Plantaris; Palmoplantar Keratoderma; Palmoplantar Keratodermas; palmo-plantar keratodermas; Palmoplantar Keratoses
Parent terms: is a keratosis; is a Genetic Skin Diseases
Child terms with annotated genes: nonepidermolytic palmoplantar keratoderma (12); Bart-Pumphrey syndrome (1); CEDNIK syndrome (1); punctate palmoplantar keratoderma (1); mal de Meleda (1); inflammatory poikiloderma with hair abnormalities and acral keratoses (1); keratosis palmoplantaris striata (3); Vohwinkel syndrome (1); palmoplantar keratoderma-deafness syndrome (1); palmoplantar keratoderma-esophageal carcinoma syndrome (1); Naegeli-Franceschetti-Jadassohn syndrome (1); Schopf-Schulz-Passarge syndrome (1); mutilating palmoplantar keratoderma with periorificial keratotic plaques (3); Papillon-Lefevre disease (1); Diffuse Palmoplantar Keratoderma (4); Alopecia Congenita Keratosis Palmoplantaris (1)
